GRM6 (Homo sapiens): relations recorded in MSigDB transcription factor motif sets

GRM6 has its expression controlled by MAZ; MEIS1; PITX2.